PMC3060339-emmm0003-0089-SD1.pdf-24-ENSG00000115977 AAK1
Homo sapiens, Enrichr library Rummagene kinases

Study: PMC3060339
Set type: gene sets mined from supplementary tables of open-access papers
Resource: https://rummagene.com/

Genes (19):
AAK1, ANKRD28, BCL6, CYTL1, DNAJB8, FAM124B, FOXP1, IKZF2, IL1A, ITGA6, MGLL, PCBP1, PDK1, PLD1, RSRC1, SATB1, TMEM212, TNIK, ZEB2
